Organism: Homo sapiens
Source: Harmonizome dataset Reactome Pathways 2014
Set type: pathway

Genes (12):
CYP2W1, CYP4F22, CYP4A22, CYP4A11, CYP4F11, CYP4B1, CYP2D6, CYP3A43, CYP2S1, CYP2U1, CYP4F2, CYP4F3

Gene set: Miscellaneous substrates
Link: http://www.reactome.org/PathwayBrowser/#/R-HSA-211958
